Gene set: HP_ELEVATED_URINE_FUMARIC_ACID_LEVEL
Species: Homo sapiens
Database: MSigDB 2026.2.Hs, Human Phenotype Ontology
Description: Elevated urine fumaric acid level. The concentration of fumaric acid in the urine, normalized for urine concentration, is above the upper limit of normal. []
Exact source: HP:0034648

Members (5):
PCK1, PCK2, FBXL4, FH, COX18
